Aplasia cutis congenita
Homo sapiens, Enrichr library Rare Diseases GeneRIF Gene Lists

Set type: genes associated with a disease
Resource: https://www.ncbi.nlm.nih.gov/gene/about-generif

Genes (164):
ACE, AIRE, ALDH18A1, ALDH2, AP1S1, ARHGAP31, AXIN2, BMS1, BRAF, CANT1, CASP3, CASP8, CCDC22, CD40, CDH1, CDH3, CEP120, CFAP410, CHUK, CKAP4, COL7A1, CSPP1, CTNND1, CYBB, CYP26C1,
DHRS3, DLL4, DLX3, DLX5, DLX6, DOCK6, DOCK8, DPH1, DSP, DYNC2H1, DYNC2I1, DYNC2I2, DYNLT2B, EDA, EDA2R, EDAR, EDARADD, EFCAB7, EOGT, EVC, EVC2, FGFR1, FGFR2, FIG4, FLG,
FZD6, GJB2, GJB6, GLI1, GNA11, GNAQ, GRHL2, HNRNPAB, HOXC13, HRAS, IFNW1, IFT122, IFT172, IFT43, IFT52, IFT57, IFT80, IKBKG, IL2, IRF6, ITGA6, ITGB4, JAG2, KCTD1, KDF1,
KIAA0586, KRAS, KREMEN1, KRIT1, KRT14, KRT16, KRT17, KRT24, KRT6A, KRT6B, KRT6C, KRT74, KRT85, KRTAP17-1, LIG4, LINC01587, LMBR1, MAP2K1, MAP2K2, MAP3K7, MAPK1, MID1, MPLKIP, MSX1, NCF1,
NECTIN1, NECTIN2, NECTIN4, NEK3, NFE2L2, NFKB1, NFKB2, NFKBIA, NOTCH1, NRAS, OFC3, ORAI1, OTX2, PAX9, PERP, PIGL, PKD1, PKP1, PLEC, PORCN, POSTN, POU2F3, PTPN11, PVR, RAC1,
RBPJ, REL, RIPK4, SATB2, SHARPIN, SHOC2, SMAD1, SMARCAD1, SNAP29, SOS1, SPAG17, ST3GAL5, STIM1, STK32B, TAB2, TBX3, TBX5, TLR9, TMC1, TNFAIP3, TNFRSF14, TP53, TP63, TP73, TRAF3,
TRAF6, TSPEAR, TWIST2, UBA2, UBD, UBR1, UGT1A1, UNC13D, USB1, VAC14, WDR19, WDR35, WNT10A, WNT3A
